# medium-chain fatty acyl-CoA dehydrogenase activity

Organism: Drosophila melanogaster
Source: Gene Ontology annotations
Aspect: molecular function
Evidence codes: IBA biological aspect of ancestor; IEA electronic annotation; IMP mutant phenotype; ISS sequence or structural similarity

Catalysis of the reaction: a medium-chain 2,3-saturated fatty acyl-CoA + H+ + oxidized [electron-transfer flavoprotein] = a medium-chain trans-(2E)-enoyl-CoA + reduced [electron-transfer flavoprotein]. A medium-chain fatty acid has an aliphatic tail containing 6 to 12 carbons.

Genes annotated directly (2):
- Mcad (Medium-chain acyl-CoA dehydrogenase): enables, IMP PMID:29563254; IEA; IBA
- Egm (Enigma): enables, ISS; IBA

Identifier: GO:0070991
Synonyms: MCAD activity
Parent terms: is a acyl-CoA dehydrogenase activity
